Set: TG(22:2(13Z,16Z)/22:5(4Z,7Z,10Z,13Z,16Z)/22:6(4Z,7Z,10Z,13Z,16Z,19Z))
Species: Homo sapiens
Database: Harmonizome dataset HMDB Metabolites of Enzymes
Link: http://www.hmdb.ca/metabolites/HMDB54569
Set type: metabolite
Association: protein-metabolite associations by manual literature curation
Measurement: association by literature curation

Genes (34):
- APOA1 (apolipoprotein A1)
- APOA4 (apolipoprotein A4)
- APOA5 (apolipoprotein A5)
- APOB (apolipoprotein B)
- APOC3 (apolipoprotein C3)
- APOE (apolipoprotein E)
- CD36 (CD36 molecule (CD36 blood group))
- CEL (carboxyl ester lipase)
- CES1 (carboxylesterase 1)
- CETP (cholesteryl ester transfer protein)
- CPT1A (carnitine palmitoyltransferase 1A)
- CPT1B (carnitine palmitoyltransferase 1B)
- CPT2 (carnitine palmitoyltransferase 2)
- DGAT1 (diacylglycerol O-acyltransferase 1)
- DGAT2 (diacylglycerol O-acyltransferase 2)
- LIPA (lipase A, lysosomal acid type)
- LIPC (lipase C, hepatic type)
- LIPE (lipase E, hormone sensitive type)
- LIPF (lipase F, gastric type)
- LIPG (lipase G, endothelial type)
- LPL (lipoprotein lipase)
- MGLL (monoglyceride lipase)
- MOGAT1 (monoacylglycerol O-acyltransferase 1)
- MOGAT2 (monoacylglycerol O-acyltransferase 2)
- MOGAT3 (monoacylglycerol O-acyltransferase 3)
- MTTP (microsomal triglyceride transfer protein)
- P4HB (prolyl 4-hydroxylase subunit beta)
- PLB1 (phospholipase B1)
- PNLIP (pancreatic lipase)
- PNLIPRP1 (pancreatic lipase related protein 1)
- PNLIPRP2 (pancreatic lipase related protein 2 (gene/pseudogene))
- PNPLA3 (patatin like domain 3, 1-acylglycerol-3-phosphate O-acyltransferase)
- PNPLA4 (patatin like domain 4, phospholipase and triacylglycerol lipase)
- SLC27A1 (solute carrier family 27 member 1)
